STK38L
Homo sapiens, Harmonizome dataset Pathway Commons Protein-Protein Interactions

serine/threonine kinase 38 like.  (NCBI Entrez Gene Database, 23012)

Link: http://www.ncbi.nlm.nih.gov/gene/23012
Set type: interacting protein
Association: protein-protein associations from low-throughput or high-throughput protein-protein interaction data
Measurement: association by data aggregation

Genes (157):
XRCC5 PIK3R2 LATS2 UBB STK38 KCTD3 MOB1B CFL1 ARR3 MAP3K1 USP24 POTEKP TTN KTN1 LRCH1 TCOF1 NDUFS1 DMD POLR1G LIMA1 AMOT RASSF5 TUBA3C PKM POLR1E
PRMT5 PPM1B RPL7A PTPN14 NPM1 MPRIP HNRNPU SNRPD1 SF3B2 IPO11 FLNA ZYX DOCK6 H2AX DGKZ H2AC13 HSPA1B LATS1 ANXA2 MAP4K4 EIF3I CALD1 DPY30 DST TMPO
RPS8 YWHAG HDLBP RGS3 PIK3C2A CLTC PPIA UBA52 DGKG HSP90AB1 PPP6R2 YES1 LRCH2 RPS2 PAN2 MAGOH EIF4A3 MYH9 MYL6 DGKE STK3 SPIN1 MOB1A PTCH2 CDC37
PPM1A CSN2 RPL6 ACTA1 SMURF1 CPNE8 TMOD3 RBM10 HSPA7 DHRS2 TUBB ANKRD28 DOCK8 KIF2C SAV1 PLA1A CLTA DNAH3 RPL3 DGKH S100A9 EIF4B ROCK1 PPP6C HNRNPH1
ANKRD52 POLR2E FBXO6 ACTB STXBP5 NUAK1 RAB3IP ACACA RPL22 H1-2 POLR1C ARPC5 G3BP1 HNRNPA1 PRSS1 HSPA9 H2BC17 HSPA5 H1-10 NUCLEOLIN H4C6 GSN ANKRD44 THRAP3 ARHGAP32
STK4 NOLC1 MYO1C ZRANB2 YWHAB POLR1A CALM1 SCYL2 KIF3A BACH2 HSPA8 HSP90AA1 WDR77 MOB2 FASN PPP6R1 SAG ACTBL2 APLP1 LRCH3 ARRB2 UBC EEF1A2 INA TUBA4A
KRT31 NOP10 TUBA1C ARRB1 CTTN STK24 VIM
